Organism: Drosophila melanogaster
Source: Alliance of Genome Resources disease annotations
Evidence codes: IEA electronic annotation

Associated genes (1):
- tj (traffic jam): implicated via orthology, IEA based on NRL (Hsa)

Disease: enhanced S-cone syndrome 2
A retinal disease that is characterized by an increased number of cones in the retina, primarily those expressing S-cone opsins that has material basis in compound heterozygous and homozygous mutation in the NRL gene on chromosome 14q11.
Identifier: DOID:0061232
Synonyms: ESCS2
Parent terms: is a enhanced S-cone syndrome
